Disease: Pituitary-dependent Cushing's disease
Species: Homo sapiens
Database: DisGeNET, curated associations
UMLS: C0221406
Class: Disease or Syndrome

Associated genes (5):
- USP8 (ubiquitin specific peptidase 8): score 0.80; CTD, ORPHANET, UNIPROT; 2 papers
- POMC (proopiomelanocortin): score 0.40; CTD; 1 papers
- PPARG (peroxisome proliferator activated receptor gamma): score 0.32; CTD; 1 papers
- AIP (AHR interacting HSP90 co-chaperone): score 0.32; GENOMICS_ENGLAND; 0 papers
- CDH23 (cadherin related 23): score 0.30; ORPHANET; 1 papers
